Relations of Homo sapiens LRGUK in MSigDB transcription factor motif sets, through Pathway Commons

LRGUK has its expression controlled by GATA1; GATA6; HNF1A; MEIS1; POU3F2; SREBF1.